Organism: Canis lupus familiaris
Source: Gene Ontology annotations
Aspect: biological process
Evidence codes: IEA electronic annotation

Genes annotated directly (2):
- SPI1 (Spi-1 proto-oncogene): involved in, IEA
- TGFB2 (transforming growth factor beta 2): involved in, IEA

Further genes annotated to more specific terms (5):
ACTA2 CD34 NOTCH1 OSR1 PDGFB

GO term: pericyte cell differentiation
The process in which a relatively unspecialized cell acquires the specialized features of a pericyte cell.
Identifier: GO:1904238
Parent terms: is a cell differentiation
Child terms with annotated genes: mesangial cell differentiation (5)
